# ribonuclease T2 activity

Organism: Nakaseomyces glabratus CBS 138
Source: Gene Ontology annotations
Aspect: molecular function
Evidence codes: IEA electronic annotation

Catalysis of the reaction: a ribonucleotidyl-ribonucleotide-RNA + H2O = a 3'-end 3'-phospho-ribonucleotide-RNA + a 5'-end dephospho-ribonucleoside-RNA + H+. This reaction is a two-stage endonucleolytic cleavage to nucleoside 3'-phosphates and 3'-phosphooligonucleotides with 2',3'-cyclic phosphate intermediates.

Genes annotated directly (1):
- CAGL0J06820g: enables, IEA

Identifier: GO:0033897
Synonyms: acid ribonuclease activity; acid RNase activity; base-non-specific ribonuclease activity; Escherichia coli ribonuclease I' ribonuclease PP2 activity; non-base specific ribonuclease activity; nonbase-specific RNase activity
Parent terms: is a RNA endonuclease activity; is a phosphorus-oxygen lyase activity
